eor-1 (C2H2-type domain-containing protein;Zinc finger protein)
Caenorhabditis elegans, GTRD 18.06

Method: at least one ChIP-seq meta-cluster of the factor in the promoter, -1000 to +100 bp from the transcription start site

Bound genes (296):
21ur-10079, 21ur-13616, 21ur-3824, 21ur-3995, 21ur-6715, 21ur-8481, acs-19, AH9.7, aka-1, akt-2, apb-1, aps-2, arrd-21, ash-2, atg-9, atp-2, atp-3, attf-2, azin-1, B0432.10, bag-1, brc-1, C06A1.9, C06B3.6, C06B3.7,
C06G1.t1, C08F8.13, C17H12.2, C17H12.32, C17H12.35, C26C6.12, C26F1.13, C26F1.14, C26F1.3, C30E1.9, C31H2.13, C31H2.6, C33A11.2, C34C12.2, C34E10.10, C47E8.4, cct-1, cct-7, cdc-48.1, cdk-7, ceh-20, cel-1, cept-2, cert-1, cgh-1,
cls-2, clsp-1, cmtr-1, cnnm-2, col-38, cox-5A, cox-6B, crt-1, ctf-4, cyc-2.1, cye-1, D2021.5, D2021.6, ddp-1, din-1, dld-1, dnj-13, dpsm-1, dpy-23, drr-2, E01G4.3, eef-1A.1, eef-1G, eef-2, eelo-2,
egg-5, eif-1.A, epc-1, epg-9, F01G4.6, F02E9.5, F07H5.5, F09A5.11, F09E10.10, F09E10.14, F09G2.14, F09G2.2, F13C5.2, F16B12.6, F17C11.15, F17E5.2, F21C10.10, F22E12.10, F22E12.9, F25B4.4, F26F4.14, F27C1.16, F27C1.17, F27C1.2, F36A2.7,
F39B2.14, F52D10.12, F52D10.7, F54C9.12, F54C9.14, F54C9.16, F54C9.17, F54D5.18, F54D5.22, F54D5.7, F54D5.9, F54E7.10, F54E7.11, F56F3.10, F56F3.11, F58A3.6, fau-1, fkh-7, ftt-2, fust-1, gldi-8, gpap-1, H06I04.8, H06I04.9, H41C03.3,
his-37, hlh-11, hmgs-1, hrpa-1, hsp-1, hsp-90, hsr-9, icd-2, ifet-1, iff-2, ify-1, ints-4, ipla-6, K01G5.10, K03C7.11, K08E5.10, K11H12.12, K11H12.13, K11H12.8, K12H4.5, kbp-4, larp-1, larp-5, lgg-1, lgg-2,
linc-78, LLC1.120, mans-3, mbk-1, mdt-19, meic-1, mex-1, mif-4, mig-5, mir-4929, mir-53, mir-54, mir-55, mir-5549, mir-56, misc-1, mrps-7, mstr-1, mtcu-2, mtm-3, nac-3, ndk-1, nduc-2, nhl-2, nosr-1,
npp-14, npp-7, nspc-17, ntl-11, pabp-2, par-2, pbrm-1, pfd-1, picd-1, ppm-2, pqn-21, pqn-51, pqn-59, R04E5.9, R107.5, rab-18, rab-7, rbf-1, rbm-25, rbm-39, rcat-1, rfc-4, rpb-11, rpl-11.2, rpl-15,
rpl-18A, rpl-22, rpl-23, rpl-29, rpl-3, rpl-32, rpl-35, rpl-39, rpl-5, rps-12, rps-19, rps-26, rps-27, rps-27A, rps-28, rps-3A, rsp-6, scpr-1, sdha-1, serp-1.1, set-16, set-26, ska-3, sld-2, slrp-1,
sls-2.1, sls-2.4, sms-2, spcs-3, sqv-3, srh-16, srpa-68, swp-1, swsn-3, T01C8.9, T10B5.13, T10B5.4, T20D4.13, T23F11.10, T25C12.6, T28B8.1, T28F4.1, taf-12, taf-4, tag-340, tasp-1, tent-5, thoc-7, tmem-107, tomm-20,
tos-1, tsr-2, ttc-7, tts-1, ubc-6, ubxn-6, unc-14, unc-16, unc-40, vha-1, vha-8, vps-4, vps-60, vps-72, W01G7.4, W03C9.5, W04D2.4, W06H8.16, W06H8.5, WBGene00016041, wip-1, wwp-1, xbp-1, Y110A7A.24, Y111B2A.12,
Y111B2A.34, Y17G9B.5, Y38A10A.10, Y38A10A.8, Y39A1A.28, Y39E4B.6, Y39G8B.2, Y41D4B.4, Y43F8B.2, Y53F4B.47, Y55F3BR.15, Y55F3BR.19, Y57G11C.3, Y65B4BR.10, Y71H2AM.20, zfp-1, zfp-3, ZK1290.22, ZK1290.5, ZK20.8, ZK20.9
